Gene set: dlx3
Organism: Homo sapiens
Source: Harmonizome dataset GeneRIF Biological Term Annotations
Set type: biological term
Association: gene-biological term associations from literature-supported statements describing functions of genes
Measurement: association by literature curation
distal-less homeobox 3. Many vertebrate homeo box-containing genes have been identified on the basis of their sequence similarity with Drosophila developmental genes. Members of the Dlx gene family contain a homeobox that is related to that of Distal-less (Dll), a gene expressed in the head and limbs of the developing fruit fly. The Distal-less (Dlx) family of genes comprises at least 6 different members, DLX1-DLX6. Trichodentoosseous syndrome (TDO), an autosomal dominant condition, has been correlated with DLX3 gene mutation. This gene is located in a tail-to-tail configuration with another member of the gene family on the long arm of chromosome 17. Mutations in this gene have been associated with the autosomal dominant conditions trichodentoosseous syndrome and amelogenesis imperfecta with taurodontism. [provided by RefSeq, Jul 2008] (NCBI Entrez Gene Database, 1747)

Genes (6):
- SMAD6 (SMAD family member 6)
- TP63 (tumor protein p63)
- CEBPB (CCAAT enhancer binding protein beta)
- MMP9 (matrix metallopeptidase 9)
- DLX3 (distal-less homeobox 3)
- SUMO1 (small ubiquitin like modifier 1)
